Gene list: Abnormality of the fingernails
Species: Homo sapiens
Database: Enrichr library DisGeNET
Set type: genes associated with a disease
Resource: https://www.disgenet.org

Genes (79):
AIP AIRE BAZ1B BMPR1B CASR CDKL5 CLEC7A CLIP2 COL7A1 CTC1 CTSC CTSK DKC1 DYNC2LI1 EBP EDAR EDARADD EED ELN EVC EVC2 EZH2 FOXG1 GABBR2 GDF5
GJA1 GLI1 GNA11 GPR101 GTF2I GTF2IRD1 HPGD HRAS IFT122 IFT43 IFT52 IL17F IL17RA IL17RC INPPL1 KCTD1 KDF1 KRT1 KRT16 KRT9 LIMK1 LMX1B MBTPS2 MECP2 NHP2
NOP10 NOTCH2 NSD1 NTNG1 PARN PEPD PEX1 PEX6 PITX1 PLCD1 RFC2 RTEL1 SLC35D1 SLCO2A1 STXBP1 SUZ12 TBL2 TBX3 TERC TERT TINF2 TRAF3IP2 TRAF6 TRPV3 USB1
WDR19 WDR35 WNT10A WRAP53
